GO term: mitotic checkpoint complex, CDC20-MAD2 subcomplex
Species: Saccharomyces cerevisiae S288C
Database: Gene Ontology annotations
Description: A protein complex involved in the spindle checkpoint, preventing the activation of the anaphase-promoting complex until all chromosomes are correctly attached in a bipolar fashion to the mitotic spindle. In budding yeast this complex consists of Mad2p and Cdc20p, and in mammalian cells it consists of MAD2 and CDC20.
Identifier: GO:1990333
Synonyms: CDC20-MAD2 complex
Parent terms: is a nuclear protein-containing complex; part of mitotic checkpoint complex
Aspect: cellular component
Evidence codes: IPI physical interaction

Genes annotated directly (2):
- MAD2 (spindle checkpoint protein MAD2): part of, IPI PMID:15879521
- CDC20 (ubiquitin-protein transferase activating protein CDC20): part of, IPI PMID:15879521
